resistance to chemicals: decreased (acrolein)
Saccharomyces cerevisiae S288C, Saccharomyces Genome Database phenotype annotations

Parent terms: is a resistance to chemicals: decreased

Genes whose perturbation gives this phenotype (126):
- ACF2 (endo-1,3(4)-beta-glucanase): null, homozygous diploid, systematic mutation set PMID:16820484
- ADE1 (phosphoribosylaminoimidazolesuccinocarboxamide synthase): null, homozygous diploid, systematic mutation set PMID:16820484
- AIM26 (Aim26p): null, homozygous diploid, systematic mutation set PMID:16820484
- ALD2 (aldehyde dehydrogenase (NAD(+)) ALD2): null, homozygous diploid, systematic mutation set PMID:16820484
- APQ13 (Apq13p): null, homozygous diploid, systematic mutation set PMID:16820484
- ARO1 (pentafunctional protein ARO1p): null, homozygous diploid, systematic mutation set PMID:16820484
- ATP7 (F1F0 ATP synthase subunit d): null, homozygous diploid, systematic mutation set PMID:16820484
- BAP2 (branched-chain amino acid permease BAP2): null, homozygous diploid, systematic mutation set PMID:16820484
- BEM4 (Bem4p): null, homozygous diploid, systematic mutation set PMID:16820484
- BRE1 (E3 ubiquitin-protein ligase BRE1): null, homozygous diploid, systematic mutation set PMID:16820484
- BTS1 (farnesyltranstransferase): null, homozygous diploid, systematic mutation set PMID:16820484
- BUD22 (Bud22p): null, homozygous diploid, systematic mutation set PMID:16820484
- CAX4 (dolichyldiphosphatase): null, homozygous diploid, systematic mutation set PMID:16820484
- CGI121 (Cgi121p): null, homozygous diploid, systematic mutation set PMID:16820484
- CIM1 (mitochondrial HMG-box protein CIM1): null, homozygous diploid, systematic mutation set PMID:16820484
- CIN1 (Cin1p): null, homozygous diploid, systematic mutation set PMID:16820484
- COG1 (Golgi transport complex subunit COG1): null, homozygous diploid, systematic mutation set PMID:16820484
- COG5 (Golgi transport complex subunit COG5): null, homozygous diploid, systematic mutation set PMID:16820484
- COQ6 (putative N,N-dimethylaniline monooxygenase COQ6): null, homozygous diploid, systematic mutation set PMID:16820484
- COX10 (protoheme IX farnesyltransferase): null, homozygous diploid, systematic mutation set PMID:16820484
- COX12 (cytochrome c oxidase subunit VIb): null, homozygous diploid, systematic mutation set PMID:16820484
- COX6 (cytochrome c oxidase subunit VI): null, homozygous diploid, systematic mutation set PMID:16820484
- CRD1 (cardiolipin synthase): null, homozygous diploid, systematic mutation set PMID:16820484
- CSC1 (Csc1p): null, homozygous diploid, systematic mutation set PMID:16820484
- CYS3 (cystathionine gamma-lyase CYS3): null, homozygous diploid, systematic mutation set PMID:16820484
- CYT1 (ubiquinol--cytochrome-c reductase catalytic subunit CYT1): null, homozygous diploid, systematic mutation set PMID:16820484
- DAK1 (dihydroxyacetone kinase): null, homozygous diploid, systematic mutation set PMID:16820484
- DBR1 (RNA lariat debranching enzyme): null, homozygous diploid, systematic mutation set PMID:16820484
- DPH5 (diphthine synthase): null, homozygous diploid, systematic mutation set PMID:16820484
- DPH6 (diphthine--ammonia ligase): null, homozygous diploid, systematic mutation set PMID:16820484
- EDS1 (Eds1p): null, homozygous diploid, systematic mutation set PMID:16820484
- EMC5 (Emc5p): null, homozygous diploid, systematic mutation set PMID:16820484
- EMI1 (Emi1p): null, homozygous diploid, systematic mutation set PMID:16820484
- ERG24 (delta(14)-sterol reductase): null, homozygous diploid, systematic mutation set PMID:16820484
- ERG5 (C-22 sterol desaturase): null, homozygous diploid, systematic mutation set PMID:16820484
- ERG6 (sterol 24-C-methyltransferase): null, homozygous diploid, systematic mutation set PMID:16820484
- FKS1 (1,3-beta-D-glucan synthase): null, homozygous diploid, systematic mutation set PMID:16820484
- FSH3 (putative serine hydrolase): null, homozygous diploid, systematic mutation set PMID:16820484
- GAL11 (Gal11p): null, homozygous diploid, systematic mutation set PMID:16820484
- GEP4 (phosphatidylglycerophosphatase): null, homozygous diploid, systematic mutation set PMID:16820484
- GIS4 (Gis4p): null, homozygous diploid, systematic mutation set PMID:16820484
- GLO3 (ADP-ribosylation factor GTPase-activating protein): null, homozygous diploid, systematic mutation set PMID:16820484
- GND1 (phosphogluconate dehydrogenase (decarboxylating) GND1): null, homozygous diploid, systematic mutation set PMID:16820484
- GSC2 (1,3-beta-glucan synthase GSC2): null, homozygous diploid, systematic mutation set PMID:16820484
- HOM6 (homoserine dehydrogenase): null, homozygous diploid, systematic mutation set PMID:16820484
- HOS4 (Hos4p): null, homozygous diploid, systematic mutation set PMID:16820484
- IWR1 (Iwr1p): null, homozygous diploid, systematic mutation set PMID:16820484
- JLP1 (sulfonate dioxygenase): null, homozygous diploid, systematic mutation set PMID:16820484
- KCS1 (inositol polyphosphate kinase KCS1): null, homozygous diploid, systematic mutation set PMID:16820484
- LOT6 (flavin-dependent quinone reductase): null, homozygous diploid, systematic mutation set PMID:16820484
- LPX2 (Lpx2p): null, homozygous diploid, systematic mutation set PMID:16820484
- LSB1 (Lsb1p): null, homozygous diploid, systematic mutation set PMID:16820484
- MAC1 (Mac1p): null, homozygous diploid, systematic mutation set PMID:16820484
- MAM33 (Mam33p): null, homozygous diploid, systematic mutation set PMID:16820484
- MEH1 (Meh1p): null, homozygous diploid, systematic mutation set PMID:16820484
- MHR1 (mitochondrial 54S ribosomal protein mL67 MHR1): null, homozygous diploid, systematic mutation set PMID:16820484
- MKK1 (mitogen-activated protein kinase kinase MKK1): null, homozygous diploid, systematic mutation set PMID:16820484
- MMM1 (ERMES complex subunit MMM1): null, homozygous diploid, systematic mutation set PMID:16820484
- MNN10 (alpha-1,6-mannosyltransferase): null, homozygous diploid, systematic mutation set PMID:16820484
- MON2 (Mon2p): null, homozygous diploid, systematic mutation set PMID:16820484
- MRPL49 (mitochondrial 54S ribosomal protein bL21m MRPL49): null, homozygous diploid, systematic mutation set PMID:16820484
- MSF1 (phenylalanine--tRNA ligase): null, homozygous diploid, systematic mutation set PMID:16820484
- NAM2 (leucine--tRNA ligase NAM2): null, homozygous diploid, systematic mutation set PMID:16820484
- NEJ1 (Nej1p): null, homozygous diploid, systematic mutation set PMID:16820484
- NUP84 (Nup84p): null, homozygous diploid, systematic mutation set PMID:16820484
- OAC1 (Oac1p): null, homozygous diploid, systematic mutation set PMID:16820484
- OPY1 (Opy1p): null, homozygous diploid, systematic mutation set PMID:16820484
- OYE2 (NADPH dehydrogenase): null, classical genetics PMID:16820484; null, homozygous diploid, systematic mutation set PMID:16820484
- PAF1 (Paf1p): null, homozygous diploid, systematic mutation set PMID:16820484
- PET130 (Pet130p): null, homozygous diploid, systematic mutation set PMID:16820484
- PET309 (Pet309p): null, homozygous diploid, systematic mutation set PMID:16820484
- PET54 (Pet54p): null, homozygous diploid, systematic mutation set PMID:16820484
- PET8 (Pet8p): null, homozygous diploid, systematic mutation set PMID:16820484
- PGD1 (Pgd1p): null, homozygous diploid, systematic mutation set PMID:16820484
- PIF1 (DNA helicase PIF1): null, homozygous diploid, systematic mutation set PMID:16820484
- QCR7 (ubiquinol--cytochrome-c reductase subunit 7): null, homozygous diploid, systematic mutation set PMID:16820484
- RAI1 (decapping nuclease): null, homozygous diploid, systematic mutation set PMID:16820484
- RCF1 (respiratory supercomplex assembly factor RCF1): null, homozygous diploid, systematic mutation set PMID:16820484
- RFM1 (Rfm1p): null, homozygous diploid, systematic mutation set PMID:16820484
- RHO2 (Rho family GTPase RHO2): null, homozygous diploid, systematic mutation set PMID:16820484
- RMA1 (putative tetrahydrofolate synthase): null, homozygous diploid, systematic mutation set PMID:16820484
- RML2 (mitochondrial 54S ribosomal protein uL2m RML2): null, homozygous diploid, systematic mutation set PMID:16820484
- ROF1 (Rof1p): null, homozygous diploid, systematic mutation set PMID:16820484
- ROM2 (Rho family guanine nucleotide exchange factor ROM2): null, homozygous diploid, systematic mutation set PMID:16820484
- RPE1 (ribulose-phosphate 3-epimerase RPE1): null, homozygous diploid, systematic mutation set PMID:16820484
- RPL21A (60S ribosomal protein eL21 RPL21A): null, homozygous diploid, systematic mutation set PMID:16820484
- RPL22A (60S ribosomal protein eL22 RPL22A): null, homozygous diploid, systematic mutation set PMID:16820484
- RPP1A (ribosomal protein P1 RPP1A): null, homozygous diploid, systematic mutation set PMID:16820484
- RSM28 (mitochondrial 37S ribosomal protein mS46 RSM28): null, homozygous diploid, systematic mutation set PMID:16820484
- SAC1 (phosphatidylinositol-3-phosphatase SAC1): null, homozygous diploid, systematic mutation set PMID:16820484
- SEC22 (SNAP receptor SEC22): null, homozygous diploid, systematic mutation set PMID:16820484
- SFK1 (Sfk1p): null, homozygous diploid, systematic mutation set PMID:16820484
- SLS1 (Sls1p): null, homozygous diploid, systematic mutation set PMID:16820484
- SLT2 (mitogen-activated serine/threonine-protein kinase SLT2): null, homozygous diploid, systematic mutation set PMID:16820484
- SLX8 (SUMO-targeted ubiquitin ligase complex subunit SLX8): null, homozygous diploid, systematic mutation set PMID:16820484
- SND3 (Snd3p): null, homozygous diploid, systematic mutation set PMID:16820484
- SNF2 (SWI/SNF catalytic subunit SNF2): null, homozygous diploid, systematic mutation set PMID:16820484
- SNF5 (Snf5p): null, homozygous diploid, systematic mutation set PMID:16820484
- SNF6 (Snf6p): null, homozygous diploid, systematic mutation set PMID:16820484
- SRB5 (Srb5p): null, homozygous diploid, systematic mutation set PMID:16820484
- STB5 (Stb5p): null, homozygous diploid, systematic mutation set PMID:16820484
- SWI3 (Swi3p): null, homozygous diploid, systematic mutation set PMID:16820484
- TRP3 (bifunctional anthranilate synthase/indole-3-glycerol-phosphate synthase): null, homozygous diploid, systematic mutation set PMID:16820484
- URE2 (glutathione peroxidase): null, homozygous diploid, systematic mutation set PMID:16820484
- VMA10 (H(+)-transporting V1 sector ATPase subunit G): null, homozygous diploid, systematic mutation set PMID:16820484
- VMA13 (H(+)-transporting V1 sector ATPase subunit H): null, homozygous diploid, systematic mutation set PMID:16820484
- VMA2 (H(+)-transporting V1 sector ATPase subunit B): null, homozygous diploid, systematic mutation set PMID:16820484
- VMA21 (Vma21p): null, homozygous diploid, systematic mutation set PMID:16820484
- VPS33 (tethering complex ATP-binding subunit VPS33): null, homozygous diploid, systematic mutation set PMID:16820484
- VPS54 (Vps54p): null, homozygous diploid, systematic mutation set PMID:16820484
- WTM1 (transcriptional modulator): null, homozygous diploid, systematic mutation set PMID:16820484
- YAP1 (DNA-binding transcription factor YAP1): null, homozygous diploid, systematic mutation set PMID:16820484
- YDL186W (uncharacterized protein): null, homozygous diploid, systematic mutation set PMID:16820484
- YDL187C: null, homozygous diploid, systematic mutation set PMID:16820484
- YJL120W: null, homozygous diploid, systematic mutation set PMID:16820484
- YKL118W: null, homozygous diploid, systematic mutation set PMID:16820484
- YLR232W: null, homozygous diploid, systematic mutation set PMID:16820484
- YLR257W (uncharacterized protein): null, homozygous diploid, systematic mutation set PMID:16820484
- YLR280C: null, homozygous diploid, systematic mutation set PMID:16820484
- YME1 (i-AAA protease YME1): null, homozygous diploid, systematic mutation set PMID:16820484
- YMR173W-A: null, homozygous diploid, systematic mutation set PMID:16820484
- YNL170W: null, homozygous diploid, systematic mutation set PMID:16820484
- YNL226W: null, homozygous diploid, systematic mutation set PMID:16820484
- YPL071C (uncharacterized protein): null, homozygous diploid, systematic mutation set PMID:16820484
- YPR123C: null, homozygous diploid, systematic mutation set PMID:16820484
- YTA7 (chromatin segregase YTA7): null, homozygous diploid, systematic mutation set PMID:16820484
